Organism: Mus musculus
Source: miEAA, GO Annotations indirect mature

microRNAs (5):
mmu-let-7b-5p, mmu-miR-297a-5p, mmu-miR-361-5p, mmu-miR-374b-5p, mmu-miR-758-3p

microRNA set: serine-pyruvate aminotransferase complex (GO:0005969)
